Organism: Homo sapiens
Source: ChEA3 tissue library, lung
Content: genes co-expressed with the factor in samples of this tissue

Co-expressed genes (300):
ADAM15, SLC38A10, ATXN7L3, SBNO2, PACSIN2, ARHGEF16, ESRRA, CIC, CNOT12, ZNF768, APH1A, BAG6, LMTK3, EVPL, RUSF1, LRP5, UBE2Q1, FBRS, PPP1R26, DVL1, TNRC18, ENTPD6, PRR12, RAI1, UBQLN4,
AGRN, CEP170B, TRAF4, KDM5C, MKNK2, ANAPC2, RNF44, SEC16A, LAMA5, P4HB, NHSL3, PCNX3, NIBAN2, CUEDC1, INF2, SCRIB, TPCN1, SREBF2, TRAF7, CDC42BPG, MBD6, PYGB, PTPRU, MST1R, CANT1,
ULK1, AXIN1, TBC1D9B, VPS37C, MARK2, SACK1H, FAM120A, RAB40C, FOXK2, PLXNB2, LSM14B, CAPN15, TMEM94, KMT2B, BCL9L, SMARCD2, SEMA4B, SCAF1, SBF1, MGRN1, NCOR2, CYB561, EPS8L2, LTBP3, ARF3,
ZBTB42, EHBP1L1, FBRSL1, ZNF865, SDC1, IQSEC2, SREBF1, DGCR2, JUP, SSH3, CSNK1D, HIP1R, CERS2, NELFB, USP19, RNF40, REPIN1, CTDSP1, VWA1, CENPB, MTA1, TSC2, NADK, CAMSAP3, BLTP2,
FOXP4, MID1IP1, LRP10, ZNF512B, GNB2, INTS1, PTPA, KHNYN, RAP1GAP, USF2, MAPKAPK2, PKP3, SYMPK, CTBP1, PRRC2A, DLG3, CELSR1, HDGF, PPP1R16A, AKAP1, KAT2A, HNRNPUL2-BSCL2, PATZ1, NHERF2, DDR1,
ZNF598, ATXN2L, SH3GLB2, SPINT1, AC234582.1, ITGA3, FBXL19, PLEKHA7, PHF2, GPR107, MOGS, MMP15, GANAB, MLLT1, PBX2, PTPRF, PYCR1, ILRUN, GIPC1, SLC6A6, FAAP100, CPSF1, SLC16A3, SPTBN2, ERGIC1,
WDTC1, PRMT2IP, RABL6, ELMO3, SUPT6H, PLCB3, PLXNB3, LGALS3BP, GLIS2, CLCN7, RHPN1, GIT1, FASN, TMEM63B, TJP3, CMTM4, CNOT3, AP3D1, PGAP6, STRN4, RP11-2C24.9, ZNF513, GRAMD4, ITPR3, ARHGEF11,
BCAM, SH2B1, RAB11FIP3, SPRED2, HYOU1, ZMIZ2, CHMP4B, MAP3K11, ATP1B1, RBM47, PRRC2B, PPL, MIDN, SETD1B, UPF1, BTBD2, AKT1, GCN1, DUS1L, TAOK2, HID1, GLYR1, MGAT4B, OPLAH, CTNNA1,
INPPL1, EPHX1, SLC45A4, RPL9P29, GPRC5C, RP5-1187M17.10, CDC42EP1, UBN1, DGKQ, CDC42BPB, CHD3, SLC4A2, LARP1, AC005077.14, CCNJL, RGP1, RAB35, HNRNPL, GAK, SHB, VAV2, EPS8L1, NECTIN4, LMTK2, APP,
DENND4B, RCC2, PLEC, SPACA4, SLC2A4RG, KIFC2, NFE2L1, UBALD1, ATP2A2, SLC25A23, ZNF592, HIRA, CPSF7, PIGQ, CACNA1H, CORO1B, ARHGAP35, BCL9, MEIS3P1, GOLM1, ANO8, MICALL2, PITPNM1, BCR, TMEM129,
SLC26A1, ARHGDIA, ZNF787, NR2F6, TMEM164, ZNF664, RXRA, CBY2, RXRB, ZBTB22, TMEM250, CLSTN1, TELO2, SETDB1, MTSS2, BRPF3, CDC42EP4, ABR, ARHGEF10L, MED25, ARHGAP39, SLC12A7, HDAC7, LRRC45, PICK1,
GAA, RFNG, GALNT7, ERF, ISY1-RAB43, LEMD2, TOR4A, EPHA2, LTAP1, ZNF316, ADAR, CCAR2, CTDNEP1, RHBDL1, SF1, MAFK, TNFAIP2, UBXN6, EXOC7, ACVR1B, DDX54, MUC1, WDR45B, UBE2O, NPEPL1

Transcription factor: ZBTB7B (zinc finger and BTB domain containing 7B)
